Relations of Homo sapiens NDUFAF3 in curated interaction databases, through Pathway Commons

NDUFAF3 interacts with ABCC1 (BioGRID) [PMID 22939629]; ACAD9 (IntAct/BioGRID) [PMID 24344204, 32877691]; AGTRAP (IntAct/BioGRID) [PMID 32296183]; APOO (BioGRID) [PMID 32877691]; AUH (BioGRID) [PMID 32877691]; BOP1 (BioGRID) [PMID 25825154]; C15orf48 (BioGRID) [PMID 27499296]; C1QBP (BioGRID) [PMID 32877691]; C8orf82 (BioGRID) [PMID 32877691]; CABP2 (IntAct/BioGRID) [PMID 32296183]; CCDC90B (BioGRID) [PMID 32877691]; CCNF (BioGRID) [PMID 36114006]; CDC42 (BioGRID) [PMID 31536960]; CEP76 (BioGRID) [PMID 23443559]; CHCHD1 (BioGRID) [PMID 32877691]; CLEC16A (BioGRID) [PMID 36538041]; CLPP (BioGRID) [PMID 31056398, 32628020]; COA4 (BioGRID) [PMID 31536960]; COQ9 (BioGRID) [PMID 27499296]; COX15 (BioGRID) [PMID 32877691]; COX4I1 (BioGRID) [PMID 34079125]; CS (BioGRID) [PMID 32877691]; CYC1 (BioGRID) [PMID 22939629]; CYSRT1 (IntAct/BioGRID) [PMID 32296183]; DHRS4 (BioGRID) [PMID 27499296].
NDUFAF3 interacts with DNAJA3 (BioGRID) [PMID 33957083]; DNAJC15 (BioGRID) [PMID 33957083]; DNAJC19 (BioGRID) [PMID 33957083]; DNAJC28 (BioGRID) [PMID 33957083]; DNAJC30 (BioGRID) [PMID 33957083]; DUSP8 (BioGRID) [PMID 27432908]; DUSP9 (BioGRID) [PMID 27432908]; ECSIT (IntAct/BioGRID) [PMID 24344204]; EGLN3 (BioGRID) [PMID 26972000]; ESR2 (BioGRID) [PMID 29509190]; EXD2 (BioGRID) [PMID 32877691]; EYA2 (BioGRID) [PMID 27432908]; FASTKD5 (BioGRID) [PMID 32877691]; FOXRED2 (IntAct/BioGRID) [PMID 24344204]; FZR1 (BioGRID) [PMID 33306668]; GATD3 (BioGRID) [PMID 32877691]; GEM (IntAct/BioGRID) [PMID 18230642, 18624398]; GFM1 (BioGRID) [PMID 32877691]; GOLGA6L9 (IntAct/BioGRID) [PMID 32296183]; HINT2 (BioGRID) [PMID 32877691]; HSCB (IntAct/BioGRID) [PMID 28380382, 33957083]; HSPD1 (IntAct/BioGRID) [PMID 29568061]; IFT122 (IntAct/BioGRID) [PMID 27173435]; IMMP2L (IntAct/BioGRID) [PMID 31617661]; INCA1 (IntAct/BioGRID) [PMID 32296183].
NDUFAF3 interacts with KRT27 (IntAct/BioGRID) [PMID 32296183]; KRTAP10-3 (BioGRID) [PMID 25416956]; LMBR1L (BioGRID) [PMID 31073040]; LONP1 (BioGRID) [PMID 32877691]; LRPPRC (BioGRID) [PMID 32877691]; LRRK2 (IntAct/BioGRID) [PMID 31046837]; LSM1 (BIND/HPRD) [PMID 15231747]; MBD3L1 (IntAct/BioGRID) [PMID 32296183]; MCU (BioGRID) [PMID 32877691]; MCUB (BioGRID) [PMID 32877691]; MDH2 (BioGRID) [PMID 32877691]; METTL17 (BioGRID) [PMID 32877691]; MRPL11 (BioGRID) [PMID 32877691]; MRPL58 (IntAct/BioGRID) [PMID 20186120]; MRPS12 (BioGRID) [PMID 32877691]; MRPS21 (BioGRID) [PMID 22939629]; MRPS26 (BioGRID) [PMID 32877691]; MRRF (BioGRID) [PMID 32877691]; MT-ND6 (IntAct/BioGRID) [PMID 24344204]; MTG2 (BioGRID) [PMID 32877691]; MTNAP1 (BioGRID) [PMID 32877691]; MTRES1 (BioGRID) [PMID 32877691]; MYC (IntAct/BioGRID) [PMID 21150319]; NDUFA13 (IntAct/BioGRID) [PMID 24344204, 33961781]; NDUFA4 (BioGRID) [PMID 27499296].
NDUFAF3 interacts with NDUFA8 (IntAct/BioGRID) [PMID 24344204]; NDUFAF1 (IntAct/BioGRID) [PMID 24344204, 33961781]; NDUFAF4 (IntAct/BioGRID) [PMID 19688755, 24344204, 25416956, 25910212, 27499296, 32296183 and 1 more]; NDUFAF5 (IntAct/BioGRID) [PMID 24344204]; NDUFB10 (IntAct/BioGRID) [PMID 24344204]; NDUFB11 (BioGRID) [PMID 22939629]; NDUFB5 (BioGRID) [PMID 33961781]; NDUFS2 (IntAct/BioGRID) [PMID 19688755, 24344204]; NDUFS3 (IntAct/BioGRID) [PMID 19688755, 24344204, 27499296, 33961781]; NDUFS4 (BioGRID) [PMID 22939629]; NDUFS5 (IntAct/BioGRID) [PMID 24344204]; NDUFS7 (IntAct/BioGRID) [PMID 24344204, 33961781]; NDUFS8 (IntAct/BioGRID) [PMID 22939629, 24344204]; NGRN (BioGRID) [PMID 32877691]; PARL (IntAct/BioGRID) [PMID 31617661]; PDK1 (IntAct/BioGRID) [PMID 29568061]; PMPCA (BioGRID) [PMID 32877691]; PMPCB (BioGRID) [PMID 32877691]; POU2AF1 (IntAct/BioGRID) [PMID 32296183]; RBCK1 (IntAct/BioGRID) [PMID 25416956]; REL (IntAct/BioGRID) [PMID 25416956]; RHOG (BioGRID) [PMID 31871319]; RMND1 (BioGRID) [PMID 32877691]; RNF123 (BioGRID) [PMID 29676528]; RNF146 (IntAct/BioGRID) [PMID 32296183].
NDUFAF3 interacts with SLIRP (BioGRID) [PMID 32877691]; SNRPA (IntAct/BioGRID) [PMID 25416956, 32296183]; SURF1 (BioGRID) [PMID 22939629, 32877691]; TACO1 (BioGRID) [PMID 32877691]; TAGLN (IntAct) [PMID 32774160]; TBRG4 (BioGRID) [PMID 32877691]; TIMMDC1 (IntAct/BioGRID) [PMID 24344204, 33961781]; TKT (BioGRID) [PMID 31536960]; TMEM126B (BioGRID) [PMID 33961781]; TMEM70 (BioGRID) [PMID 32877691]; TRIAP1 (BioGRID) [PMID 31536960]; TRUB2 (BioGRID) [PMID 32877691]; TSFM (BioGRID) [PMID 32877691]; TUFM (BioGRID) [PMID 32877691]; UHMK1 (IntAct/BioGRID) [PMID 32296183]; VWA8 (BioGRID) [PMID 32877691]; ZRANB1 (BioGRID) [PMID 35944360].